# blue color blindness

Organism: Xenopus laevis
Source: Alliance of Genome Resources disease annotations
Evidence codes: IEA electronic annotation

A color blindness that is characterized by a selective deficiency of blue vision, has material basis in autosomal dominant inheritance of a mutation in the OPN1SW gene and is associated with a deficiency or absence of blue-sensitive cone photoreceptor function.

Associated genes (1):
- opn1sw.L (opsin 1 (cone pigments), short-wave-sensitive L homeolog): implicated via orthology, IEA based on OPN1SW (Hsa)

Identifier: DOID:11661
Synonyms: blue colorblindness; CBT; COLORBLINDNESS, TRITAN; COLORBLINDNESS, TRITANOPIC; OPN1SW-RELATED CONDITION; tritan defect
Parent terms: is a autosomal dominant disease; is a color blindness
